apoptotic nuclear changes
Homo sapiens, Gene Ontology annotations

Alterations undergone by nuclei at the molecular and morphological level as part of the execution phase of apoptosis.

Identifier: GO:0030262
Parent terms: is a cellular component disassembly involved in execution phase of apoptosis
Child terms with annotated genes: apoptotic DNA fragmentation (12); apoptotic chromosome condensation (5); nuclear fragmentation involved in apoptotic nuclear change (1)
Aspect: biological process
Evidence codes: IDA direct assay; IEA electronic annotation; IMP mutant phenotype

Genes annotated directly (5):
- BLCAP (BLCAP apoptosis inducing factor): involved in, IDA PMID:17031575
- ACVR1C (activin A receptor type 1C): involved in, IDA PMID:15531507
- DEDD2 (death effector domain containing 2): involved in, IDA PMID:11741985
- CDK5RAP3 (CDK5 regulatory subunit associated protein 3): involved in, IMP PMID:23478299
- HNF1A (HNF1 homeobox A): involved in, IEA

Further genes annotated to more specific terms (16):
ACIN1, CECR2, DFFA, DFFB, DICER1, DNASE1L3, DNASE2, DNASE2B, ENDOG, ERN2, EXOG, FOXL2, GPER1, NME1, TOP2A, VPS54
